Organism: Homo sapiens
Source: miEAA, NPInter precursor

microRNAs (7):
- hsa-mir-421
- hsa-mir-107
- hsa-mir-150
- hsa-mir-320a
- hsa-mir-137
- hsa-mir-24-1
- hsa-mir-32

microRNA set: PPP1R37
